Gene set: GOMF_ATP_ADP_ANTIPORTER_ACTIVITY
Species: Homo sapiens
Database: MSigDB 2026.2.Hs, GO molecular function
Description: ATP:ADP antiporter activity
Exact source: GO:0005471

Members (6):
- SLC25A31 (solute carrier family 25 member 31)
- SLC25A42 (solute carrier family 25 member 42)
- SLC35B1 (solute carrier family 35 member B1)
- SLC25A4 (solute carrier family 25 member 4)
- SLC25A6 (solute carrier family 25 member 6)
- SLC25A5 (solute carrier family 25 member 5)
